Organism: Homo sapiens
Source: Harmonizome dataset GO Biological Process Annotations 2025
Set type: biological process
Association: gene-biological process associations from curated gene annotations
Measurement: association by literature curation

Genes (9):
ASCL1, CTNNB1, FZD9, INSM1, NRP1, NRP2, PHOX2B, SEMA3A, SEMA3F

Gene list: sympathetic ganglion development
The process whose specific outcome is the progression of a sympathetic ganglion over time, from its formation to the mature structure. (Gene Ontology, GO_0061549)
Link: http://amigo.geneontology.org/amigo/term/GO:0061549
